Organism: Homo sapiens
Source: LncTarD

Positively regulated targets (1):
- CTNNB1 (catenin beta 1): Oral squamous cell carcinoma, cell proliferation(+);cell migration(+);cell invasion(+);apoptosis process(-);WNT/beta-catenin signaling pathway(+); PMID 31759044

Regulator (lncRNA or gene): AC007271.3 (IL1R1 antisense RNA 1)
